Organism: Mus musculus
Source: miEAA, miRWalk GO mature

microRNAs (14):
- mmu-miR-101a-3p
- mmu-miR-142a-3p
- mmu-miR-149-5p
- mmu-miR-24-3p
- mmu-miR-30e-5p
- mmu-miR-324-3p
- mmu-miR-340-5p
- mmu-miR-362-5p
- mmu-miR-425-5p
- mmu-miR-433-3p
- mmu-miR-541-5p
- mmu-miR-7b-5p
- mmu-miR-9-5p
- mmu-miR-96-5p

microRNA set: GO0042921 glucocorticoid receptor signaling pathway
